GO Biological Process Annotations 2025
Organism: Homo sapiens
Source: Harmonizome
curated annotations of genes with biological processes

## pyrimidine deoxyribonucleoside triphosphate biosynthetic process
The chemical reactions and pathways resulting in the formation of pyrimidine deoxyribonucleoside triphosphate, a compound consisting of a pyrimidine base linked to a deoxyribose sugar esterified with triphosphate on the sugar. (Gene Ontology, GO_0009212)
Genes: CMPK2, DTYMK

## metanephric glomerular mesangium development
Genes: CD34, PDGFRB

## response to glycine
Genes: FYN, GPRIN1

## purine nucleotide transport
The directed movement of a purine nucleotide, any compound consisting of a purine nucleoside esterified with (ortho)phosphate, into, out of or within a cell. (Gene Ontology, GO_0015865)
Genes: ABCC11, ABCC5, SLC25A23, SLC25A24, SLC25A5

## lateral geniculate nucleus development
The progression of the lateral geniculate nucleus over time from its initial formation until its mature state. The lateral geniculate nucleus is the primary processor of visual information received from the retina. (Gene Ontology, GO_0021771)
Genes: CHRNB2

## tRNA 3'-terminal CCA addition
Post-transcriptional addition of the terminal 3' CCA sequence to a tRNA which does not encode this sequence within the primary transcript. CCA addition proceeds by the sequential addition of CTP, CTP, and then ATP to the 3' end of the tRNA, yielding a diphosphate with each nucleotide addition. (Gene Ontology, GO_0001680)
Genes: TRNT1

## beta-alanine biosynthetic process
The chemical reactions and pathways resulting in the formation of beta-alanine (3-aminopropanoic acid), an achiral amino acid and an isomer of alanine. It occurs free (e.g. in brain) and in combination (e.g. in pantothenate) but it is not a constituent of proteins. (Gene Ontology, GO_0019483)
Genes: UPB1

## bilirubin transport
Genes: ABCC2

## heme a metabolic process
The chemical reactions and pathways involving heme a, a derivative of heme found in cytochrome aa3. (Gene Ontology, GO_0046160)
Genes: COX10, COX15

## memory T cell activation
The change in morphology and behavior of a memory T cell resulting from exposure to a mitogen, cytokine, chemokine, cellular ligand, or an antigen for which it is specific. (Gene Ontology, GO_0035709)
Genes: TNFSF4

## positive regulation of melanosome transport
Any process that activates or increases the frequency, rate or extent of melanosome transport. (Gene Ontology, GO_1902910)
Genes: CDH15

## metanephric podocyte development
Genes: NPHS2

## anterior compartment pattern formation
The process giving rise to specification of cell identity in the anterior compartments of the segmented embryo. (Gene Ontology, GO_0007387)
Genes: PBX3

## positive regulation of helicase activity
Any process that activates or increases the activity of a helicase. (Gene Ontology, GO_0051096)
Genes: CHTOP, MSH2, MSH3, MSH6, SSBP1

## regulation of neuron projection regeneration
Any process that modulates the rate, frequency or extent of neuron projection regeneration, the regrowth of neuronal processes such as axons or dendrites following their loss or damage. (Gene Ontology, GO_0070570)
Genes: STK24, THY1

## peroxisome membrane biogenesis
The process in which a peroxisome membrane is synthesized, aggregates, and bonds together. (Gene Ontology, GO_0016557)
Genes: PEX16, PEX19

## autophagosome localization
Genes: APOLD1

## lung morphogenesis
The process in which the anatomical structures of the lung are generated and organized. (Gene Ontology, GO_0060425)
Genes: BMP4, NKX2-1, SOX11, TCF21, WNT7B

## skeletal muscle acetylcholine-gated channel clustering
The accumulation of acetylcholine-gated cation channels in a narrow, central region of muscle fibers, in apposition to nerve terminals. (Gene Ontology, GO_0071340)
Genes: CORIN, DNAJA3, MUSK

## metanephric macula densa development
The process whose specific outcome is the progression of the metanephric macula densa over time, from its formation to the mature structure. The metanephric macula densa is an area of specialized cells in the distal tubule of the metanephros that makes contact with the vascular pole of the glomerulus. (Gene Ontology, GO_0072227)
Genes: POU3F3

## negative regulation of fat cell proliferation
Any process that stops or decreases the rate or extent of fat cell proliferation. (Gene Ontology, GO_0070345)
Genes: E2F1, E2F3, PER2, TFDP1, TREM2

## negative regulation of hepatocyte apoptotic process
Genes: PPARA, PRKAA1, PRKAA2

## N-terminal peptidyl-glycine methylation
Genes: NTMT1

## sympathetic neuron projection extension
Long distance growth of a single sympathetic neuron projection involved in cellular development. A neuron projection is a prolongation or process extending from a nerve cell, e.g. an axon or dendrite. (Gene Ontology, GO_0097490)
Genes: CLSTN3, NRP1, NRP2, S100B, SEMA3A, SEMA3F

## eating behavior
The specific behavior of an organism relating to the intake of food, any substance (usually solid) that can be metabolized by an organism to give energy and build tissue. (Gene Ontology, GO_0042755)
Genes: GDF15, GFRAL, HCRT, RIPK2, STAT3, TRH

## mitotic sister chromatid biorientation
Genes: AURKB, BOD1

## cellular response to indole-3-methanol
Any process that results in a change in state or activity of a cell (in terms of movement, secretion, enzyme production, gene expression, etc.) as a result of an indole-3-methanol stimulus. (Gene Ontology, GO_0071681)
Genes: BRCA1, CTNNA1, CTNNB1, FZR1, JUP

## dAMP biosynthetic process
Genes: DGUOK

## regulation of triglyceride transport
Genes: LPCAT3, PRAP1

## protoporphyrinogen IX biosynthetic process
The chemical reactions and pathways resulting in the formation of protoporphyrinogen IX. (Gene Ontology, GO_0006782)
Genes: CPOX

